Organism: Rattus norvegicus
Source: Gene Ontology annotations
Aspect: molecular function
Evidence codes: IEA electronic annotation; ISO sequence orthology

Genes annotated directly (1):
- Acat1 (acetyl-CoA acetyltransferase 1): enables, IEA; ISO

Further genes annotated to more specific terms (7):
Acat2 Acaa1a Acat2l1 Gcat Acaa1b Hadhb Acaa2

GO term: C-acetyltransferase activity
Catalysis of the transfer of an acetyl group to a carbon atom on the acceptor molecule.
Identifier: GO:0016453
Parent terms: is a acetyltransferase activity
Child terms with annotated genes: acetyl-CoA C-acetyltransferase activity (7); glycine C-acetyltransferase activity (1)
